Gene list: tubulin
Species: Homo sapiens
Database: Harmonizome dataset Phosphosite Textmining Biological Term Annotations
Set type: biological term
Association: protein-biological term associations by occurrence of biological term in abstracts of publications describing phosphosite on protein
Measurement: association by text-mining

Genes (83):
NEK9 RPLP2 RHOA MYC MAP4 AKT1 MAPKAPK2 TUBA1C TRPV1 VIM STMN1 KDR MARK2 LIMK1 NEK3 PPP1R12A MAP9 TUBB CCT2 MAPK3 TP53 TUBB4B NINL SMAD3 BCL2
MAPT PTK2 ARPC1B MARK1 SYK NEUROG2 STAT5A TUBB3 MAP2K2 MAPK1 H3C1 CFL1 STMN2 AURKA EPB41 HDAC6 NF2 TBCB PXN AXIN1 PLK1 PDCD6IP ARHGEF2 TPGS1 OCLN
MCL1 TUBB2B MAP2 TACC3 CDKN1B CLIP1 MAPK14 TUBB4A TAGLN SIRT2 PTPN11 TUBGCP6 SNCA EEF2 SRC DCX ENAH CRMP1 NEDD1 ENOSF1 ODF2 RET TUBG1 CTNNB1 DPYSL2
SYN1 ITPKA DIAPH1 PTPRE DYNLL1 SGO1 TPPP CTPS1
